Organism: Mus musculus
Source: miEAA, miRTarBase mature

microRNAs (9):
mmu-miR-500-3p, mmu-miR-466f-3p, mmu-miR-362-3p, mmu-miR-466q, mmu-miR-466o-3p, mmu-miR-329-3p, mmu-miR-466i-3p, mmu-miR-501-3p, mmu-miR-466m-3p

microRNA set: Mtx3
